Organism: Mus musculus
Source: TransmiR v3, ChIP-seq

Level 1: binding at a predicted promoter (83):
- mmu-let-7a-2
- mmu-mir-100
- mmu-mir-101c
- mmu-mir-106a
- mmu-mir-10a
- mmu-mir-10b
- mmu-mir-12179
- mmu-mir-12201
- mmu-mir-125b-1
- mmu-mir-128-2
- mmu-mir-130c
- mmu-mir-135b
- mmu-mir-1893
- mmu-mir-1895
- mmu-mir-1897
- mmu-mir-18b
- mmu-mir-1901
- mmu-mir-1945
- mmu-mir-1962
- mmu-mir-1970c
- mmu-mir-19b-2
- mmu-mir-20b
- mmu-mir-216b
- mmu-mir-290a
- mmu-mir-291a
- mmu-mir-291b
- mmu-mir-292a
- mmu-mir-293
- mmu-mir-294
- mmu-mir-295
- mmu-mir-301a
- mmu-mir-3059
- mmu-mir-3062
- mmu-mir-3095
- mmu-mir-3097
- mmu-mir-3099
- mmu-mir-3103
- mmu-mir-326
- mmu-mir-33
- mmu-mir-335
- mmu-mir-342
- mmu-mir-363
- mmu-mir-3967
- mmu-mir-5098
- mmu-mir-5103
- mmu-mir-5104b
- mmu-mir-5129
- mmu-mir-5135
- mmu-mir-592
- mmu-mir-615
- mmu-mir-6236
- mmu-mir-6335
- mmu-mir-6358
- mmu-mir-6383
- mmu-mir-6394
- mmu-mir-6413
- mmu-mir-675
- mmu-mir-6896
- mmu-mir-6906
- mmu-mir-692-2
- mmu-mir-6935
- mmu-mir-697
- mmu-mir-6977
- mmu-mir-6995
- mmu-mir-7002
- mmu-mir-7005
- mmu-mir-708
- mmu-mir-721
- mmu-mir-7219
- mmu-mir-7224
- mmu-mir-7655
- mmu-mir-7656
- mmu-mir-7659
- mmu-mir-7670
- mmu-mir-7685
- mmu-mir-7687
- mmu-mir-7a-1
- mmu-mir-7b
- mmu-mir-8120
- mmu-mir-92a-2
- mmu-mir-9768
- mmu-mir-9b-2
- mmu-mir-9b-3

Level 2: binding at a promoter supported by high-throughput data (17):
mmu-let-7c-1, mmu-mir-125b-2, mmu-mir-181a-2, mmu-mir-181b-2, mmu-mir-199a-2, mmu-mir-214, mmu-mir-219a-2, mmu-mir-219b, mmu-mir-302a, mmu-mir-302b, mmu-mir-302c, mmu-mir-302d, mmu-mir-367, mmu-mir-5124a, mmu-mir-6897, mmu-mir-6987, mmu-mir-99a

Transcription factor: Hoxc6 (homeobox C6)
